traumatic brain injury
Drosophila melanogaster, Alliance of Genome Resources disease annotations

A brain disease that is characterized by brain dysfunction caused by an outside force, usually a violent blow to the head.

Identifier: DOID:0081292
Synonyms: Brain Trauma; brain traumas; TBI (Traumatic Brain Injury); Traumatic Brain Injuries; Traumatic Encephalopathies; traumatic encephalopathy
Parent terms: is a Brain Injuries
Evidence codes: IEA electronic annotation

Associated genes (31):
- Appl (beta amyloid protein precursor-like): marker via orthology, IEA based on App (Rno) | implicated via orthology, IEA based on APP (Hsa)
- CalpB (Calpain-B): marker via orthology, IEA based on Capn1 (Rno), Capn2 (Rno)
- Cyp18a1 (Cytochrome P450 18a1): marker via orthology, IEA based on Cyp2d4 (Rno)
- GluRIB (Glutamate receptor IB): marker via orthology, IEA based on Gria1 (Rno)
- Mettl14 (Methyltransferase like 14): marker via orthology, IEA based on Mettl14 (Rno)
- cnc (cap-n-collar): marker via orthology, IEA based on Nfe2l2 (Rno)
- sti (sticky): marker via orthology, IEA based on Cit (Rno)
- Dcp-1 (Death caspase-1): marker via orthology, IEA based on Casp3 (Rno)
- CG7497 (uncharacterized protein): implicated via orthology, IEA based on Ptger2 (Rno)
- CanB2 (Calcineurin B2): marker via orthology, IEA based on Ppp3r1 (Rno), Ppp3r2 (Rno)
- CycG (Cyclin G): marker via orthology, IEA based on Ccng1 (Rno)
- Galphas (G protein alpha subunit s): marker via orthology, IEA based on Gnal (Rno)
- Trhn (Tryptophan hydroxylase neuronal): marker via orthology, IEA based on Tph2 (Rno)
- kuz (kuzbanian): marker via orthology, IEA based on Adam10 (Rno)
- Lamp1 (Lamp1): marker via orthology, IEA based on Lamp2 (Rno)
- GluRIA (Glutamate receptor IA): marker via orthology, IEA based on Gria1 (Rno)
- arm (armadillo): marker via orthology, IEA based on Ctnnb1 (Rno)
- tau (tau): implicated via orthology, IEA based on Mapt (Rno)
- Psi (P-element somatic inhibitor): marker via orthology, IEA based on Fubp1 (Rno)
- D (Dichaete): marker via orthology, IEA based on Sox2 (Rno)
- CanB (Calcineurin B): marker via orthology, IEA based on Ppp3r1 (Rno), Ppp3r2 (Rno)
- CalpA (Calpain-A): marker via orthology, IEA based on Capn1 (Rno), Capn2 (Rno)
- p53 (p53): implicated via orthology, IEA based on Tp53 (Rno)
- Kul (Kuzbanian-like): marker via orthology, IEA based on Adam10 (Rno)
- Drice (Death related ICE-like caspase): marker via orthology, IEA based on Casp3 (Rno)
- Dop2R (Dopamine 2-like receptor): marker via orthology, IEA based on Drd2 (Rno), Drd3 (Rno)
- Hsp83 (Heat shock protein 83): marker via orthology, IEA based on Hsp90aa1 (Rno)
- ss (spineless): marker via orthology, IEA based on Ahr (Rno)
- Dop1R1 (Dopamine 1-like receptor 1): marker via orthology, IEA based on Drd1 (Rno)
- Decay (Death executioner caspase related to Apopain/Yama): marker via orthology, IEA based on Casp3 (Rno)
- ple (pale): marker via orthology, IEA based on Th (Rno)
